Organism: Homo sapiens
Source: Enrichr library Rare Diseases GeneRIF ARCHS4 Predictions
Set type: genes associated with a disease
Resource: https://www.ncbi.nlm.nih.gov/gene/about-generif

Genes (200):
ABCA2, ACSL6, ADAM11, ADAM22, ADCY1, ADGRB2, AGAP2, AK5, ANK2, APBA1, APBB1, APLP1, ARNT2, ASPNAT, ATP1A3, ATP1B2, ATP2B2, ATP2B3, ATP6V0A1, ATP9A, B3GAT1, B4GAT1, BRSK1, BSN, CA11,
CABP1, CADM2, CADM3, CALM1, CALM3, CAMK2A, CAMK2B, CAMK2N1, CAMKK2, CASKIN1, CCK, CDK5R2, CEND1, CHD5, CHN1, CHRM1, CLIP3, CLSTN3, CNTNAP1, CPLX1, CPLX2, CPNE6, DIRAS1, DIRAS2, DLG2,
DLG4, DLGAP1, DNAJC6, DNM1, DNM3, DOCK3, ENO2, EPB41L1, FAIM2, FAM131B, FAM163B, FBXL16, GABBR1, GABBR2, GABRA1, GABRD, GABRG2, GALNT17, GAS7, GDI1, GNAO1, GPRC5B, GRIN1, GRIN2A, HAPLN4,
HCN2, HPCA, HPCAL4, IDS, IQSEC3, JPH3, JPH4, KCNA2, KCNC1, KCNC2, KCNJ4, KCNJ9, KCNQ2, KCNS1, KCNT1, KIAA0513, KIF1A, KIF1B, KIF3C, KIF5A, KNDC1, LGI3, LMTK3, LONRF2, LYNX1,
MAP1A, MAPK8IP1, MAPK8IP2, MAPRE3, MAPT, MCF2L, MTURN, NAP1L2, NAPB, NCDN, NCS1, NDFIP1, NDRG2, NDRG4, NFASC, NGEF, NMNAT2, NPTX1, NPTXR, NRXN2, OLFM1, PACSIN1, PAQR6, PCDHGC5, PDZD4,
PEX5L, PHF24, PHYHIP, PIANP, PLEKHB1, PNMA2, PNMA8B, PPFIA4, PPP2R2C, PREPL, PRKAR1B, PRKCE, PRRT2, PSD, PSD3, RAB3A, RAB6B, RAP1GAP, RAPGEF4, RASGRF1, RBFOX1, RIMS3, RP5-1187M17.10, RPH3A, RUNDC3A,
SCAMP5, SCD5, SCN2A, SCN2B, SEPTIN3, SEPTIN4, SEPTIN5, SLC12A5, SLC17A7, SLC1A2, SLC22A17, SLC6A1, SLC6A17, SLC6A7, SLC8A2, SNAP25, SNAP91, SNCB, SNPH, SPTBN4, SRCIN1, STX1B, STXBP1, SULT4A1, SV2A,
SV2B, SYN1, SYN2, SYNGR1, SYNPR, SYP, SYT1, SYT11, SYT7, TEF, THRA, TMEM130, TMEM151B, TMEM59L, TMOD2, TPPP, TSPAN7, TUBB4A, UNC13A, UNC5A, VAMP2, VSNL1, YWHAG, YWHAH, ZNF365

Set: Photosensitive epilepsy
